Organism: Homo sapiens
Source: miEAA, GO Annotations indirect mature

microRNAs (57):
hsa-miR-6501-5p, hsa-miR-1249-5p, hsa-miR-7845-5p, hsa-miR-6764-5p, hsa-miR-4802-5p, hsa-miR-939-5p, hsa-miR-3612, hsa-miR-759, hsa-miR-4423-5p, hsa-miR-765, hsa-miR-4656, hsa-miR-6761-5p, hsa-miR-483-5p, hsa-miR-1208, hsa-miR-3150a-3p, hsa-miR-6797-5p, hsa-miR-3175, hsa-miR-6856-5p, hsa-miR-650, hsa-miR-215-5p, hsa-miR-6760-3p, hsa-miR-6825-5p, hsa-miR-8089, hsa-miR-192-5p, hsa-miR-4700-5p,
hsa-miR-500b-3p, hsa-miR-1912-3p, hsa-miR-1182, hsa-miR-4667-5p, hsa-miR-7106-5p, hsa-miR-4695-5p, hsa-miR-6882-5p, hsa-miR-5586-3p, hsa-miR-1304-3p, hsa-miR-3126-5p, hsa-miR-6515-5p, hsa-miR-1303, hsa-miR-3976, hsa-miR-1295b-5p, hsa-miR-4446-3p, hsa-miR-744-3p, hsa-miR-6875-5p, hsa-miR-4721, hsa-miR-6864-5p, hsa-miR-7107-5p, hsa-miR-124-3p, hsa-miR-1915-3p, hsa-miR-6852-5p, hsa-miR-7851-3p, hsa-miR-367-5p,
hsa-miR-6763-5p, hsa-miR-193a-5p, hsa-miR-6873-5p, hsa-miR-6758-5p, hsa-miR-1343-5p, hsa-miR-3174, hsa-miR-335-5p

microRNA set: low-density lipoprotein particle receptor catabolic process (GO:0032802)
